Organism: Caenorhabditis elegans
Source: WormEnrichr library Coexpression Predicted GO Molecular Function 2018
Set type: genes predicted for the term from their co-expression with genes already linked to it

Genes (152):
aat-3 aex-3 alg-1 alr-1 asd-2 atf-2 atf-6 atgp-1 B0198.3 blmp-1 C17H11.6 C24A8.6 cam-1 camt-1 cbp-1 cdk-14 ceh-20 cest-16 cest-17 cfi-1 chd-3 che-3 cpna-5 cst-1 cst-2
cwn-1 cwn-2 daf-19 daf-3 dep-1 dgk-1 dlg-1 dlk-1 dnbp-1 dpy-27 ebax-1 efn-2 egl-15 egl-19 egl-30 egl-44 egl-46 elt-3 epg-7 eps-8 exc-7 F14B4.1 F43B10.1 F47G4.4 F54D1.6
gap-2 gid-2 grdn-1 H10E21.5 hbl-1 hda-4 hif-1 hst-3.2 inx-1 inx-12 inx-13 inx-5 jmjd-3.1 jnk-1 kin-20 kin-29 klc-2 klp-11 klp-3 kpc-1 ldb-1 let-526 lgl-1 lin-10 lin-14
lin-17 lit-1 lrk-1 madd-2 magi-1 mapk-15 marc-4 mec-8 mig-10 mig-15 mrp-1 myrf-2 nab-1 nhr-25 nhr-3 nsy-1 nsy-4 osg-1 pan-1 pat-4 pat-9 peb-1 pha-4 pkn-1 plc-1
pmk-3 pros-1 ptp-3 ptrn-1 rei-2 rga-2 rga-9 rgl-1 rhgf-2 rpm-1 rrc-1 sad-1 sem-4 slo-1 sma-9 snf-1 soc-2 sor-1 stn-1 sup-12 sup-26 syd-1 syd-2 syd-9 syg-2
sym-2 tmc-2 tpa-1 tsp-14 ttx-1 ttyh-1 tub-2 twf-2 twk-11 twk-31 unc-10 unc-115 unc-129 unc-14 unc-2 unc-36 unc-5 unc-51 unc-53 unc-73 unc-82 vab-15 vhp-1 Y67D8C.9 ZC190.4
zfh-2 zfp-1

Gene list: protein tyrosine kinase binding (GO:1990782)
